# arrhythmogenic right ventricular dysplasia 14

Organism: Danio rerio
Source: Alliance of Genome Resources disease annotations
Evidence codes: IEA electronic annotation

An arrhythmogenic right ventricular dysplasia that characterized by palpitations, chest pain, and presyncope and that has material basis in heterozygous mutation in the CDH2 gene on chromosome 18q12.

Associated genes (1):
- cdh2 (cadherin 2, type 1, N-cadherin (neuronal)): implicated via orthology, IEA based on CDH2 (Hsa)

Identifier: DOID:0080959
Synonyms: arrhythmogenic right ventricular cardiomyopathy 14; ARVC14; ARVD14; familial arrhythmogenic right ventricular dysplasia 14
Parent terms: is a arrhythmogenic right ventricular cardiomyopathy; is a autosomal dominant disease
